ZNF35 (zinc finger protein 35)
Homo sapiens, ChEA3 tissue library, ovary

Content: genes co-expressed with the factor in samples of this tissue

Co-expressed genes (300):
ZNF143, MRPS22, SRFBP1, OBI1, PPIL4, ZMYM5, CEBPZ, PPID, NOL8, KIF15, TAF1A, HSPH1, MRPL39, CDADC1, CDC26, RIOX2, BORA, SBNO1, MMADHC, RPF2, METTL18, CWF19L2, KIF18A, MRPL47, BRCA2,
COPB1, RPL7, USPL1, TFB2M, CCDC59, MTBP, GNL2, PDCD10, EIF5A2, PAK1IP1, CENPE, TOPBP1, TCEAL8, NIFK, COA6, TTC27, TRMT10A, DYNC1LI1, MYNN, NAA15, NUDCD1, HAT1, STYK1, CPAP, PIAS1,
LEO1, ARMC8, CWC22, RPL7P46, SMC2, SKA3, LIN9, CSE1L, NRBF2, MTERF3, GLMN, TXNDC9, MND1, TGS1, CWC27, EXOSC8, MPHOSPH10, GOLGA4, GTF2H2C_2, KIF20B, CKAP2, MRPL50, U2SURP, DNAJA1, MRPL13,
WDR43, TRMT10C, CCDC18, DIAPH3, DDX46, RP11-241F15.1, CTSLP6, TRAF6, GGH, INTS7, UCHL3, RABGEF1, PGGT1B, VAMP7, SRSF10, PPP6C, TDP1, SCLT1, WBP4, TRAJ22, FBXO5, WDHD1, CTD-2021K4.1, RPP40, NAA35,
ZDHHC6, ARF4, PDS5B, BMS1, MLH1, CEP170, CLSPN, NDUFAF4, NUP58, GORAB, DIS3, THOC1, CDK7, LIM2, ASPM, PLAAT1, MIS18BP1, CBLL1, NMD3, POLR1C, ZNG1A, ALG6, DCAF13, ZNF57, CENPF,
ZNF804A, ATG3, CLDND1, TYW1, UTP20, FAM133B, SNX16, MRPL32, RP4-613B23.5, OR7A10, RNF17, KPNA3, SMC4, MTDH, ANLN, JMJD1C, RP11-234B24.6, BRIX1, CCNH, PARPBP, HSF2, TAX1BP1, MAK, KIF2A, NXF2,
XRCC4, PBX3, SRP19, ABCE1, HMGB2, RP11-38C17.1, ZNF280C, TRAV12-1, KIF9, CCNE2, FKBP6, VEPH1, RP11-170L3.6, COQ3, SLMAP, WDR36, PSMG2, NGDN, IQCF1, RB1, ASF1A, SGO1, CYP2A13, DYRK4, SUCLA2,
YAE1, DDX47, SMC3, KRTAP15-1, C8orf88, CACYBP, HPF1, BCLAF1, MBIP, RBM18, LYG2, ZNG1B, RAD18, RANBP2, RP11-454P7.1, BSPH1, TIMM23, THOC2, ELOC, SLC10A5, RTN4IP1, CCDC138, C4orf46, AHCTF1, TASP1,
TBPL1, ANAPC1, FANCM, RNLS, ARL13B, CCDC15, CRNKL1, TBC1D31, KIF14, IGHV3OR16-11, RPL23AP53, DERA, BMS1P12, RP11-578C11.2, LHFPL7, TOP2B, PHF20, UTP15, CCDC66, RNASEH1, TRBV25OR9-2, FASTKD2, RP11-15H20.8, LTV1, HMMR,
FOXN2, AC092651.1, YES1, MOSPD1, EEF1AKMT1, RARS1, DPM1, SUMO1, CGRRF1, LRRCC1, HSPE1-MOB4, RARS2, ANKRD20A2P, PGBD1, AC005488.11, CHD1, TAF5, COXFA4, STIL, IMPA1, CPSF3, C1orf52, TTK, ARL14, TFB1M,
NUF2, DDX24, NUP107, CFAP210, GS1-388B5.3, PLCB4, CEP170P1, SASS6, RP11-111K18.1, MTRF1, CMC1, COPS2, MTIF3, MED31, IPO11, TDRD7, KIR2DL3, ZNF519P3, FKBP1C, XPA, TPP2, CELA1, CKS2, RP11-564D11.3, PPP3CA,
ZNF30, RAMAC, POLR2K, HELQ, UBE2N, LINC00328-2P, HIBCH, UACA, NOP58, MTPAP, GDAP1, CSPP1, RP11-98J23.2, SBDSP1, IFITM8P, POLE2, ZRANB2, HBS1L, POM121L2, KATNA1, HIGD1A, OR8H2, MTCYBP3, TMA16, C14orf39
